Organism: Homo sapiens
Source: DSigDB
Evidence: ChEMBL activity

Targets (1):
- TACR1 (tachykinin receptor 1)

Compound: Casopitant
